Organism: Mus musculus (genes given as human orthologs)
Source: Harmonizome dataset Allen Brain Atlas Adult Mouse Brain Tissue Gene Expression Profiles
Set type: tissue
Association: gene-tissue associations by differential expression of gene across tissues
Measurement: gene expression by in situ hybridization

High expression (528):
SLC19A3 TPH2 HK1 EVA1C HDAC6 KIDINS220 CDYL2 CTHRC1 FANCL SLC6A4 RTRAF CCT4 TTC12 FH USP34 CNTN1 SNAP47 CCL28 GAP43 MCEMP1 P4HTM HPRT1 DTNA SLC22A3 DNAH14
DRC11 ZW10 RIMKLB IRX4 TECR SPAG4 UMOD HPS1 SBK3 DLL1 KCNK7 RNF166 MAOB CLCN5 SPG7 SHMT2 ABAT NCAM1 NME1 TIMM17B RHBDD1 PSMA6 SCRIB MASTL SPAG16
USP9X HS6ST2 CNTNAP3 HCAR2 SLC10A4 PGRMC2 ZBTB2 SH3GLB2 GIP LRRC43 FGD5 PSME1 GPC5 LRPAP1 HDAC3 VIT COLGALT1 PTBP2 FBXO3 PTOV1 HSPE1 GCH1 IER3IP1 PCDHAC1 ATG12
ERO1A PCDHAC2 MAST1 ISM1 AGR3 SLC7A1 TRAPPC11 CARMIL3 ESR2 C19orf44 HAUS4 GREM2 GAB2 HSF5 GP1BB UCN SPAG6 PANK4 CLPS SERGEF BACE1 PLEKHG4 SLC39A7 HCRTR1 DYNLT4
CUL4B DRG1 HTR1A ITPR2 SLC16A5 DGKA ATAD3A LAMP3 SAXO4 MYBPH SLC17A8 IDUA CLPP STON2 CHPF2 AMN1 CAPSL FDFT1 PCM1 NLRC4 UQCRFS1 MRPL35 GIGYF1 MXD1 RPL8
CDS2 OR8I2 CBLN4 RABAC1 PRKCQ BEND7 SLC10A2 RPL37A GNPDA1 RCAN3 AS3MT TSR2 SNRPD3 SH2D7 LAX1 NFKBIL1 CSTA TMEM212 OR2B11 PRMT2 EN1 FAM149A YARS2 ZFC3H1 DLEC1
KRTDAP PANX1 RPL5 CDHR2 RPS17 TMEM33 NBR1 WNT5A UBAP2 SOD1 TULP3 PHKG2 FAM193A ANKRD6 CRAT RAPH1 CPA5 GRIP2 HERC2 CSPP1 LRRC46 ACACA FAM8A1 ARHGAP12 USP14
PCDH11X STARD13 VWA5B1 MTERF3 GUCY2F RAB34 MIS18BP1 CACNA1S RALYL GATAD1 ZNF773 RGS2 SUSD2 TGFBR2 MAN2B2 MEPE PSMB2 RPL23 SCOC SLC35E3 TAS2R42 DDC PRR9 ARHGEF11 SCAMP5
CGREF1 PCSK7 TTLL8 IFT46 MVK LRRC47 EXOC4 CYP51A1 MCRIP1 VPS33B MAOA SLC25A27 GOT1L1 LCTL LSR FAM184A CMTM2 CCT5 SLC22A23 PAFAH1B3 DGKQ MAP3K2 RPS6 ORMDL2 PSME2
MAK SLC6A2 ERAP1 PON3 PSMG1 SEC24A AMIGO2 SPATA24 GRAP DNAI3 MVD SNX6 ZNF559-ZNF177 BBX RRAGB KLHL22 OPN4 MIP RNF170 TSPAN6 TMEM175 METTL27 NAT8B NOP10 SEC23A
RAD9A TCAF1 FCHSD1 CFAP44 MOSPD2 PTDSS1 SLC71A1 TNS1 GAB3 AP3S2 EXOC5 TTLL9 CRIP3 NAP1L5 PGM1 BIRC6 ATP5MC1 CRYBA2 MAPK15 NAV1 C20orf96 CD36 CFAP43 PRKRA CCDC78
MAEA ANTKMT UBXN7 IQCF1 HSPBAP1 PGAP1 PTPN11 AK7 KIF3A NTN3 TAAR5 RDH10 GYG1 RUNX1 FTO HM13 SLC17A4 SLC35G2 OPRL1 ANKRD24 SMIM5 ROPN1L NOP56 ACTR10 HIGD1A
SRP19 COMTD1 ZBTB4 NUBP2 NCCRP1 ATP6V1G1 ATG2B RIT2 TRAM1L1 IFNA4 VPS26C ASAH1 ALG14 STK33 TUBB3 CASTOR2 TEKT1 RPS8 LNPEP MICOS10 USP7 SLC5A7 POGLUT1 GFRA3 BCL9
EMP2 COPS6 ADH4 STX3 HEBP2 ZNF641 CTBP2 COL4A2 MEIG1 MAGEB5 TRMT112 DNAJC12 POU2AF3 CFAP100 TNFSF13 ASCC1 JMJD4 SGPL1 XRCC3 LRRC41 IRX1 BSDC1 MDM4 PELO LRRC36
TMX3 RAC3 NOP58 ZFHX4 RPRD1A SLC22A17 DCPS CXCL2 UBA2 DENND3 CUL9 PTGR2 RPS10 SLC30A4 MAPT PSMC2 BLTP1 SLC36A1 ADAMTS10 KXD1 PNN CREBRF SNX33 ABCC4 CHD6
HYOU1 FRMD4A LONRF3 TPRG1L PYGO1 AIDA SOX15 FHIT HSD17B12 BCAM SPATA18 ZNF639 TMEM126B NEIL1 PTCHD1 UCK1 CA9 ZDBF2 PAX5 CDK10 TMEM114 SLC18A2 LHX4 DECR2 MCCC1
LTAP1 PCDH10 ZNF799 EBF3 GRINA GATA3 SPOPL NDUFA2 FBXL13 RUFY2 CLK3 MANSC4 NSUN3 ITGAD SLIT2 C4orf46 OR13C8 TRA2B VDAC1 CHAF1B CUBN PGD NOL7 PDGFRL WIPI2
SMYD3 AMPD2 PAQR6 NFE2L1 G6PC3 GPALPP1 COPS3 MSTO1 SORCS1 ACLY APEH SOX9 OIP5 ODAD2 SPCS2 KLHDC2 DNAAF3 BPNT1 ARMC2 SNX14 GABPA PPP1R3D RBM14 CTTN SPTSSA
SEPTIN3 CMA1 LMF1 CASP8 IDH1 CHURC1 RPL30 PMVK GPR63 ADAMTS5 RFLNB MTPAP TRAP1 PYROXD2 EIF4EBP3 FAN1 ADH5 CFAP36 RAB9B ARHGAP28 CD46 PTGER3 MIA HTR1B TCHHL1
SLC71A2 GALNT2 SLCO3A1 PBLD SNRPD1 WWP2 WNT16 TPD52 CCER1 PEG3 FEM1B CACNA2D2 AURKA SDAD1 FLT3LG IFT81 POLR1C ZNF76 RNF34 COPRS ZNF692 EGFLAM PALS2 OR52D1 NMNAT2
CHCHD1 C16orf46 TMX1 TRMT10B SFXN4 MTHFD2L RCAN2 FSIP1 KLF11 ANGPTL7 PRKAR2A DAPK3 KAT2A ZNF786 CXCR4 NUDT11 S100A10 SLC4A3 CITED1 AP3B1 PQBP1 CDHR4 CRLS1 RAB20 GNG5
RPS26 PTCHD4 GPR75

Low expression (365):
ORC5, FBP1, F10, ALPI, APOF, NIPAL1, SERPINA10, CDKL3, PLXND1, SP6, IL31RA, EIF4EBP2, STPG3, SULT1B1, SPMIP10, KLF10, HBP1, RADX, PTBP3, HEYL, TLR6, YIPF7, DAB2, PRSS23, COXFA4L3,
RBM20, ABHD16B, USP1, SH3BP1, UGT2A3, MTMR2, SDS, INF2, PHKG1, BLVRB, CETN1, PHF21A, DCTPP1, PARP14, TSLIG3A, FBXO6, INSRR, GYPC, C8orf33, SOST, ICAM2, ALOX5AP, SEC14L3, KRT36, TNFSF4,
NUDT13, CLBA1, PDZK1, ANKAR, F2, CDC20, ELOVL4, NANP, SOCS6, TSSK2, RGS19, GCC2, NAB2, SFTPA1, TSSK3, NMI, SLC4A11, TAL2, RALY, IGF2BP2, ITPRID1, DNASE2B, MTX1, OXGR1, ARID3A,
FAF1, MGME1, MEF2D, IL17RD, GDPGP1, HERC6, MRGPRX2, ATF7IP2, TRDMT1, GUCA2A, ITK, POP1, LUM, RGR, MET, PTGDR2, ZNF627, PPP1R3G, MCUR1, ART1, FNDC7, ELOVL3, PARP9, SYNJ2, CERS6,
PKHD1, DNAAF19, NOAZFP, CCDC148, HYAL3, ARPP19, TXLNB, UBE2W, LYRM2, NPL, ZBTB10, ZCCHC24, TRIB2, KRT23, MDFIC, CCDC12, CPLANE2, RIBC1, SLFN12L, STRA6, ORC1, GPX6, MAP7, TRIM54, SIGLECL1,
HIP1, LOC100129520, C1orf53, AMBRA1, EEFSEC, ANTXRL, SERPINA6, NXNL2, MPG, YIPF4, PAPOLB, PABPC1, SCGB1A1, ZWILCH, REEP4, KBTBD11, CD5, IL24, OR4K1, HSD3B1, HLF, PTGR1, CEP95, GFM2, TBX19,
CLPSL2, GBGT1, ESRP2, REEP6, TCL1A, CD96, DCBLD1, LIMD2, MATN2, ARC, PLCH2, GKN1, CCDC14, GTF2A1, CEP290, IL1A, CYSLTR2, NOL11, REM2, SLC25A45, FTSJ1, SULT2B1, ATXN1, RCN3, LDLRAP1,
HOXB9, JMJD8, CFD, CLHC1, FSCN3, FADD, ITIH2, ARHGAP15, TMEM267, IGF2BP1, TMEM220, POU4F2, GTSF1L, ESS2, KNG1, OBSCN, FGFR1OP2, MMP23B, THAP11, MTA2, PROS1, BLM, CSRNP2, CYP4A22, SIX6,
OR11A1, NMRK1, SYNGR4, RABGEF1, OR13G1, VNN1, SSH1, H1-2, ARHGAP10, CRYZ, YOD1, LENEP, RSPH6A, FYB2, SIGLEC10, GCAT, MZT1, AADAC, DNAJB11, EXO5, DVL2, RPS6KB2, FZD1, MAD2L2, ATP6V1B1,
ECM2, SLC9A1, MAB21L3, ZBTB37, PHYHIP, KRCC1, GPHB5, TMA16, CWC27, TMEM120A, GLIS1, XRCC6, C9orf152, DMRT1, HHIPL1, TMEM253, KERA, HSD3B2, ARHGAP30, CYB5R2, FAM151B, MRPS21, CNKSR1, APPBP2, WDR62,
EIF2AK3, LKAAEAR1, TCAP, NAIF1, THBS1, MATN4, GBP4, LDB2, SPATA19, PPP1R26, FCMR, A1CF, GPT, TOX3, ISX, RNASEH2B, FBXL20, FAM171A2, CLIP4, COX7A1, DELE1, FMO2, BET1L, GDNF, SYT5,
CIMIP6, FGL2, MAIP1, MYO1A, SMIM3, BHLHA15, MCEE, SLC16A10, PRKD3, ZNF32, VPS37C, MED26, VCPIP1, LECT2, GET3, MBNL2, EEPD1, CTSW, CD302, CLDN18, TNPO3, HAUS7, BTBD6, EFNA3, CCN2,
CCL21, SORBS2, PITX3, BRIX1, AP3S1, LYG1, ERCC4, DUOXA2, INPP5D, TMEM121B, NPAS4, POLA1, LARP4B, IGSF21, MRC2, NCOA2, CTDNEP1, PODN, FANCE, C11orf24, CYP3A5, ZNF436, FHL2, PPP1R3C, PIGQ,
SLC39A8, TDRD3, FXYD5, B4GALT2, RASEF, TOR1B, LHX2, TMEM38B, ATP23, AADAT, CCL22, SMIM24, CCR5, ASB10, RPA3, P2RY12, RFX2, SLC35G6, SUGT1, TSSK4, PHTF2, TGM1, NOC2L, FRZB, MS4A1,
ADRB2, ASIC5, ABCA4, EIF3B, MTIF3, C9orf78, MUCL3, IQCE, RIN2, DAZ2, RAB40B, GSG1L, PRKAB1, POMK, FAHD1

Gene set: periventricular stratum of isBI
